regulation of B cell proliferation (GO:0030888)
Mus musculus, miEAA, GO Annotations indirect mature

microRNAs (5):
- mmu-miR-124-3p
- mmu-miR-3110-5p
- mmu-miR-375-3p
- mmu-miR-5108
- mmu-miR-5125
